Compound: PD084809
Species: Homo sapiens
Database: Probes & Drugs

Targets (5):
- FGFR1 (fibroblast growth factor receptor 1): biochemical pActivity 5.8
- FLT1 (fms related receptor tyrosine kinase 1): biochemical pActivity 7.0
- EGFR (epidermal growth factor receptor): biochemical pActivity 6.52; cellular pActivity 6.7
- FLT4 (fms related receptor tyrosine kinase 4): cellular pActivity 6.7
- KDR (kinase insert domain receptor): biochemical pActivity 8.22
